Organism: Homo sapiens
Source: Enrichr library Cancer Cell Line Encyclopedia
Set type: genes highly expressed in a cancer cell line relative to other lines
Resource: https://portals.broadinstitute.org/ccle/home

Genes (208):
SOX17, DLX5, LRFN1, LILRB3, ASPDH, ZGLP1, ALOX12P2, GPR31, TNP2, AQP6, CCDC62, EMX2, ZNF205-AS1, LOC400620, CCDC120, LOC100128881, LOC100128239, DKKL1, SRRM3, LOC692247, LOC100505515, SPATA46, FAM107A, LOC100129098, HRH2,
OR3A3, SLIRP-OT1, FGF16, THSD7A, LOC100507218, FNDC7, LOC339442, PRLH, COQ8B, MBL1P, STAC2, RNF133, ZNF221, MAMDC4, ZDHHC11, C19orf81, FRMD8P1, MCHR2, ARVCF, LOC729178, HTR6, LOC100505650, MSH4, NXPH4, UTS2R,
SPAG5-AS1, LOC148696, TRAJ28, ANKRD19P, TRPV5, SLC22A14, TMEM95, SLC49A3, WDR93, XK, KRTAP3-1, LOC100505786, DEFB118, IL34, C10orf62, LOC100505903, LOC100506540, SCN10A, C4orf17, GLRA1, SYT2, LINC00410, IGFALS, CRYGD, TCF15,
MUSK, ADAM6, CFAP57, LOC100507479, LOC100128292, ZSCAN12P1, GPR156, C20orf141, LOC285423, CLBA1, SNPH, IFNW1, ZBTB47, PERM1, SNHG9, VWA3A, RPL13AP17, NXPE4, GRIP2, MAPK15, KMT5C, IL17C, FLNB-AS1, TGM7, RAX,
DNAH10, EMX2OS, LOC286190, SLC38A3, BPIFB6, C6orf52, TBX6, LOC100506068, B3GNT4, LOC100506021, GRIN1, KRTAP4-2, LRRC56, NANOS3, SOD3, KLKB1, GARIN3, CTRB2, OR8B8, ZNF556, CEMP1, ADAM5, ATP12A, MYL10, SPATA31H1,
DHRS2, SYNDIG1L, STAG3, LOC151171, FGF18, PAX8, MMD2, PCSK4, RHEX, STKLD1, KLHL10, TPD52L3, LINC00174, LOC285375, RTEL1, FLJ30679, ASIC4, RFPL3, ZNF547, ARHGAP33, LOC388387, EFNB3, PLEKHG5, H3C8, B3GALT1,
LRRC3, LOC100507047, MAS1, PRB3, LOC100505555, OR5E1P, DUOXA2, STUM, PDE1B, OR1I1, SLC17A7, BTNL3, SOX21, WFDC13, HEXA-AS1, LOC100505554, LOC388948, HOXB1, NLGN3, MMP25, OR5I1, RBPJL, LOC100130502, MLN, PRAMEF11,
PRCD, LPIN3, CRYBB2, LOC100506082, LOC440900, LOC100507206, PDZD7, ERBB4, CATSPERG, NKX2-8, LOC151484, EXOC3L2, PRDM6, GARIN1B, LOC100009676, RNF167, SPON1, EFNA2, SLC22A31, LOC100506219, FKBP6, CYP2A13, SPO11, LYG1, LOC100506122,
TSPAN16, RAPGEF3, FOXJ1, CIRBP-AS1, HAPLN3, SP7, CSNK1G2-AS1, CLPS

Gene list: MFE319 ENDOMETRIUM
